GOMF_CHROMATIN_DNA_BINDING
Mus musculus, MSigDB 2026.2.Mm, GO molecular function

chromatin DNA binding

Exact source: GO:0031490

Members (115):
Actn4, Ahdc1, Apex1, Atoh1, Atrx, Bap1, Bcl6, Cebpa, Cebpb, Clock, Crebbp, Ctcf, Ddx17, Dhx9, Eomes, Ep300, Ezh2, Foxc2, Foxo1, Foxo3, Gata1, Gli2, Gm20379, Grhl1, Grhl2,
Grhl3, H1f0, H1f1, H1f10, H1f2, H1f3, H1f4, H1f5, H1f6, H1f8, H1f9, H2az1, Hcfc1, Hdac2, Hdac3, Hmga2, Hmgn1, Hmgn2, Hmgn3, Hmgn5, Hnrnpu, Hr, Hsf1, Hsf3, Insm1,
Jmjd1c, Kdm3a, Kdm3b, Kdm4d, Kdm5a, Kdm6a, Kdm6b, Klf4, Lemd2, Lemd3, Macroh2a1, Macroh2a2, Mecp2, Med1, Msl2, Myod1, Myog, Neurog3, Nkap, Notch1, Nr1h2, Nr1h3, Ogt, Pax6, Pcbp2,
Per1, Pitx2, Pole3, Pou5f1, Ppargc1a, Prdm14, Pwp1, Rara, Rcc1, Rela, Runx2, Ruvbl2, Rxra, Rxrb, Sbno1, Sbno2, Sirt6, Smad3, Sox2, Srf, Stat3, Suz12, Tbr1, Thra, Thrb,
Top1, Tox, Tox2, Tox3, Tox4, Uty, Vax1, Vax2, Vrk1, Wbp2, Wbp2nl, Xbp1, Zic1, Zic2, Zic3
